tuberous sclerosis 2
Homo sapiens, Alliance of Genome Resources disease annotations

A tuberous sclerosis that is characterized by hamartomas in multiple organ systems and has material basis in autosomal dominant inheritance of heterozygous mutation in the TSC2 gene, which encodes tuberin, on chromosome 16p13.

Identifier: DOID:0080325
Synonyms: TSC2
Parent terms: is a tuberous sclerosis
Evidence codes: IAGP association of genotype and phenotype; IEA electronic annotation

Associated genes (2):
- IFNG (interferon gamma): implicated, IAGP
- TSC2 (TSC complex subunit 2): implicated, IAGP | implicated via orthology, IEA based on gig (Dme), tsc2 (Dre)
